Organism: Homo sapiens
Source: Harmonizome dataset GeneSigDB Published Gene Signatures
Set type: PubMedID
Association: gene-PubMedID associations by PubMedID of publication reporting gene signature
Measurement: association by data aggregation

Genes (16):
CAMK1D DAPK1 FLT1 FLT3 FYN HCK KSR1 MAP3K3 NPR1 PIM2 PRKCB PRKCH RIPK2 RYK STK17A STK4

Gene list: 20564080-Table4
Study: PMID:20564080
Link: http://genesigdb.org/genesigdb/signaturedetail.jsp?signatureId=20564080-Table4
